# Clathrin-mediated endocytosis

Organism: Homo sapiens
Source: miEAA, miRPathDB Reactome mature

microRNAs (37):
hsa-let-7e-3p, hsa-miR-106a-5p, hsa-miR-106b-5p, hsa-miR-124-3p, hsa-miR-130a-3p, hsa-miR-155-5p, hsa-miR-17-5p, hsa-miR-183-3p, hsa-miR-19a-3p, hsa-miR-20a-5p, hsa-miR-20b-5p, hsa-miR-22-3p, hsa-miR-301a-3p, hsa-miR-301b-3p, hsa-miR-34a-5p, hsa-miR-3666, hsa-miR-376c-3p, hsa-miR-4295, hsa-miR-4528, hsa-miR-454-3p, hsa-miR-519a-3p, hsa-miR-519b-3p, hsa-miR-519c-3p, hsa-miR-519d-3p, hsa-miR-574-3p,
hsa-miR-597-3p, hsa-miR-615-3p, hsa-miR-653-5p, hsa-miR-6716-5p, hsa-miR-6750-5p, hsa-miR-6784-5p, hsa-miR-6822-5p, hsa-miR-8053, hsa-miR-877-5p, hsa-miR-92a-3p, hsa-miR-93-5p, hsa-miR-99a-3p
